# Extracellular material: lectin

Organism: Caenorhabditis elegans
Source: WormCat

Genes (4):
F48E8.4, lec-9, ile-2, Y105E8A.2
